# retina homeostasis

Organism: Drosophila melanogaster
Source: Gene Ontology annotations
Aspect: biological process
Evidence codes: IMP mutant phenotype

A tissue homeostatic process involved in the maintenance of an internal equilibrium within the retina of the eye, including control of cellular proliferation and death and control of metabolic function.

Genes annotated directly (1):
- trp (transient receptor potential): involved in, IMP PMID:27054334

Further genes annotated to more specific terms (17):
AcCoAS Arr1 Arr2 Atx-1 CDase crb Culd disco mir-210 ninaC Nmnat norpA Patj PIP82 rdgA tefu Ttd14

Identifier: GO:0001895
Parent terms: is a tissue homeostasis
Child terms with annotated genes: photoreceptor cell maintenance (17)
